Organism: Homo sapiens
Source: Gene Ontology annotations
Aspect: cellular component
Evidence codes: IEA electronic annotation

Genes annotated directly (1):
- SPACA7 (sperm acrosome associated 7): located in, IEA

GO term: acrosomal lumen
The volume enclosed within the acrosome membrane.
Identifier: GO:0043160
Parent terms: is a secretory granule lumen; is a lysosomal lumen; part of acrosomal vesicle
